PMC8438179-DataSheet2.xlsx-Camp Down NeuroCoV Vs IIH TcMet-Unnamed 1
Homo sapiens, Enrichr library Rummagene signatures

Study: PMC8438179
Set type: gene sets mined from supplementary tables of open-access papers
Resource: https://rummagene.com/

Labelled down (24):
- AHNAK (AHNAK nucleoprotein)
- ANXA11 (annexin A11)
- BNIP3L (BCL2 interacting protein 3 like)
- CAPN2 (calpain 2)
- CLTC (clathrin heavy chain)
- HNRNPA2B1 (heterogeneous nuclear ribonucleoprotein A2/B1)
- HSPA8 (heat shock protein family A (Hsp70) member 8)
- ITGA6 (integrin subunit alpha 6)
- LGALS1 (galectin 1)
- LIMA1 (LIM domain and actin binding 1)
- MAPKAPK2 (MAPK activated protein kinase 2)
- MBNL1 (muscleblind like splicing regulator 1)
- MGST3 (microsomal glutathione S-transferase 3)
- MNAT1 (MNAT1 component of CDK activating kinase)
- OLA1 (Obg like ATPase 1)
- PCBD1 (pterin-4 alpha-carbinolamine dehydratase 1)
- PLCB1 (phospholipase C beta 1)
- S100A10 (S100 calcium binding protein A10)
- SMARCC1 (SWI/SNF related BAF chromatin remodeling complex subunit C1)
- SMURF2 (SMAD specific E3 ubiquitin protein ligase 2)
- STK39 (serine/threonine kinase 39)
- TGFBR2 (transforming growth factor beta receptor 2)
- THYN1 (thymocyte nuclear protein 1)
- WSB1 (WD repeat and SOCS box containing 1)
